Organism: Rattus norvegicus
Source: TFLink, small- and large-scale evidence (part 1 of 3)

Targets (8042):
Fkbp8, Ssmem1, Zmat4, Zhx1, Cyp7b1, Rad51c, Rbm38, Pgm2, Adsl, Dpf3, Zfp513, Rnf139, Dclre1b, Adrm1, Tbcc, Coq10a, Btbd1, Pptc7, Lrrc58, Psmg2, Jakmip1, Rrbp1, Tmem47, Sorbs3, Snx14,
Rnaseh2b, Chsy1, Slx1b, Gal3st1, Xpnpep3, Mlf1, Cacng3, Trappc4, Akap8l, Ccdc87, Timm44, Brinp2, Wbp4, Sun2, Slc7a2, Zbtb44, Enox2, Zbtb11, Dhx16, Zfp449, Cisd3, Cfap210, Med14, Erich5, Zdhhc15,
Cdan1, Sf3b2, Trit1, Entpd2, Zfp236, Nfxl1, Akr1b1, Csnk1a1, Gpc6, Bdh1, Sptbn1, Ctu2, Tcf7l1, Becn1, Ppih, Arl5a, Yipf3, Hpdl, Gemin7, Alg1, Fancc, Bscl2, Nt5dc1, Crls1, Arid1b,
Sbf2, Ttf2, Ero1a, Mpp2, Zfp956, Ankrd54, Rell1, Saxo2, Slc35a2, Eif3b, Tpm4, Pgap6, Dph7, Mysm1, Gpr107, Tnfrsf19, Mfap1a, Ncdn, Mrfap1, Il17f, Glod4, C3h9orf78, Gmppa, Gnb5, Chaf1b,
Nrsn1, Map3k11, Pde12, Slitrk1, Nat2, Ice1, Rfc2, Nab1, Rpl39, Tgs1, Rps12, H6pd, Ube2v1l1, Mrpl35, Macrod1, Cmtr1, Abcb1a, Dusp28, Rsl24d1, Trim68, Thumpd2, Iqgap3, Cyb5b, Ybx1, Saraf,
Wfdc12, Ocrl, Cytip, Tmem184c, Edem2, Zfp593, Cox7c, Snap29, B4galt4, Eif3e, Dhx29, Mcat, Cnih1, Rex1bd, Ccer1, Cyb5r1, Uchl3, Cryzl1, Coa5, Cyp2j10, Slx4, Dock7, Ppara, Siah3, Mafg,
Lin37, Tubgcp6, Aopep, Ccdc8, Oser1, Ugt1a1, Hnrnph3, Utp4, Dnai2, Mfsd4b, Itfg2, Tmc7, Srd5a3, Meis3, Ubtd2, Hdgf, Exosc10, Pcdhac2, Whamm, Mlycd, Pex1, H2ac12, Tmem68, Cstf3, Slc9a1,
Rsrc2, Ppp1r13b, Arpc1a, Nuf2, Wdr59, Wdr90, Ddx17, Tceanc2, Gtse1, Kctd6, Ube2d1, Lztr1, Fbxo45, Vip, Shisa5, Nectin1, Rhbdd2, Foxk2, C5h1orf122, Mon1b, Nars1, Adgrb2, Ufd1, Atp5mf, Cwf19l1,
Lypd6, Atp1b2, Bri3, Rasa3, Itga6, Tmem123, Pus1, Akr1b15, Tpm1, Armc10, Nrros, Ylpm1, Hnrnpa1, Slc35a3, Rack1, Kctd11, Rbm22, Zfp773-ps1, Tcam1, Hyal2, Depdc1b, Mrps31, Srpk2, Epg5, Polq,
Rpl22-ps2, Unk, Mfsd11, Atg9a, Rabl6, Arhgef25, Ctns, Slc35g1, Lrrcc1, Lrp6, Klhl9, Phf23, Fbxw4, Elavl3, Il17d, Trub2, Kdm2a, Tmcc3, Mgat2, Gnptg, Uqcrh, Far1, Dsn1, Lysmd3, C2cd2,
Dhx8, Mpped2, Micu1, Hapln2, C1d, Ccdc93, Nkain2, Fahd2a, Macroh2a1, Nop14, Flt3lg, Ganab, Col23a1, Acd, Slc30a7, Gmeb2, Setdb1, Wdr45b, Erp29, Polb, Mier2, Ldah, Pcdhb19, Foxk1, Efna1,
Aldh7a1, Fcf1, Itgb8, Psme3, Tmem98, Birc2, Clcn3, Mtmr3, Prr18, Plxna3, Txlng, Cecr2, Pmp2, Qrsl1, Snrpf, Uqcrc1, Golga1, Chek2, Ccdc61, Hps4, Dido1, Adamts3, Elovl2, Ufsp2, Prpf8,
Polr3f, Cenpc, Acvr1b, Cldn34c4, Slc25a20, Atp6v0b, Atp6v0e2, Septin11, Vsnl1, Pcdhb13, Caap1, Zfp526, Capn15, Dnajc28, Thada, Pcnt, Crat, Erp44, Cxcl11, Zfp418, Glrx2, Tmem186, Gnpat, Pccb, Aco2,
Zyx, Tm2d2, Qtgal, Cox6a1, Mylip, Bcl7b, Lpar1, Cenpe, Arl16, Sumo1, Naa50, Stt3b, Taf9, Pstk, Ehd4, Slc37a3, Praf2, Atat1, Mcrs1, Smndc1, Adpgk, Rps16, Dusp10, Tomm34, Arl6ip6,
Zdhhc18, Tmem97, Ccdc97, Gata5, Ppargc1b, Snrnp27, Mcm8, Timm23-ps8, Mapk14, Nin, Syde1, Bcl7c, Nfyb, Dnajc11, C10h17orf75, Abhd17a, Pcdha9, Rapgef5, Lmx1b, Or13a19b, Zfp110, Zfp174, Timmdc1, Taf1c, Ndufs3,
Akr1c12, Cnrip1, Siah2, Krt85, Lime1, Upp1, R3hdm4, Ndufa11, Ndufb4, Arih1, Plpp1, Canx, Atp5pf, Ints5, Hk3, Nectin3, Ccdc17, Ube2q2, Tmem60, Tesk1, Psmb7, Ddx19b, Tsen15, Pmvk, Pard6b,
Ncor2, Clcn7, Bicdl1, Brd1, Irs2, Raly, Zcchc2, Ntmt1, Hcn3, Otub1, Ndufa2, Rps21, Lsg1, Phb2, Klhl8, Slc3a2, Kiaa0825, Mcee, Trim7, Cox5a, Tmem63c, Eif2ak1, Cox7a2, Stard8, Hccs,
C8h11orf71, Cct4, Tmem223, Per1, Wdr33, Rsl1, Rhbdl3, Chdh, Snx17, Ptcd3, Usp38, Garre1, Ost4, Tmem143, Tmco1, Bub3, Scamp3, Tas2r126, Utp20, Fabp7, Rab8b, Ist1, Rps27l, Sbno2, Hexa,
Tfpt, Ccdc86, Tent5b, Or2w2, Srsf2, C1galt1, Adss2, Ppil1, Tf, Selenoi, Mdh1, Cwc27, Adgrg1, Ghrh, Zbtb22, Slc25a4, Tmem216, Sh3gl1, Ptn, Ap1ar, Sugp1, Tm9sf4, Plekha1, Cyb561d1, Eml6,
Myadml2, Cul4a, Comtd1, Cd4, Dyrk1b, Pomk, Meaf6, Aebp2, Mpv17, Uros, Hif1a, Epn2, Cox7a2l, Srsf10, Nsl1, Hdac4, Prpsap1, Crk, Qtrt2, Kcnh2, Mcm10, Usp44, Terf1, Yrdc, Kpna5,
Gckr, Tmsb4x, Wdtc1, Atxn7l2, Ankmy1, Pmm1, Arhgef6, Gls, Zfp623, Zfp319, C11h21orf91, Cimip5, Cdyl, Eif1a, Gnl2, Rpl37, Immt, Phb1, Marchf6, Pfkm, Abhd4, Efnb3, Ostc, Cers6, Rxrb,
Cox10, Cdo1, Nptxr, Olfml2a, Sall4, Plcxd2, Prmt5, Ftsj3, Stard4, Nop9, Lztfl1, Fbxl20, Septin5, Tmem9b, Map10, Nudt5, Chrm5, Psma4, Prdx1, Rbm18, Iah1, Med6, Rpl29, Plekhg5, Ppp1r2l1,
Jagn1, Iffo1, Gtf2i, Nars2, Gsn, Bag6, Vav2, Rock2, Ppt1, Kitlg, Gpx8, Hpf1, Hap1, Cct3, Pold4, Ethe1, Urod, Errfi1, Faul1, Rpl30, Tmem134, Map3k4, Shprh, Ubxn4, Ppp4r4,
Ptk2, Tet2, Snx9, Vps11, Stk10, Mtx3, Epb41l4a, Med11, Aco1, Chka, Lasp1, Gtf2h5, Tmem177, Kdm4d, Fbxw9, Arfrp1, Rgl1, Fam161a, Dmac2l, Fam98a, Nrbp1, Ccny, Dnhd1, Ttc27, Setd2,
Poglut2, Eapp, Irak1, Serpine1, Atp1a1, Gsto2, Hypk, Hps6, Jmjd1c, Slc27a4, Kif28, Wdr70, Mta2, Sema7a, Ccna2, Pds5b, Desi1, Fzd7, Arpc5, Tmtc3, Lmln, Cables2, Cdca4, Arpc3, Gpr176,
Golga3, Bltp3b, LOC100365839, Nuak1, Dapp1, Or4f4a, Arfip2, C9h2orf69, Arid2, Pdlim7, Chpf, Klk6, Icam1, Sbk1, Dclre1c, Phf5a, Atp5f1d, Pax2, Socs7, Rhog, Tril, Pcdhb5, Mrpl41, Spred3, Ascl4,
Skap2, Gnb2, B4galt5, Tef, Pdp1, Hey2, Rnf13, Eif4ebp2, Rcan3, Fuca2, Prkaa1, Kdm3a, Muc1, Rmnd5a, Pnpla3, Nova1, Prrx1, Garin5a, Acyp2, Ip6k2, Entpd3, R3hcc1l, Ccdc148, Banp, Nup37,
Cacng6, Pdgfra, Abcf1, Lrrc8c, Ttc21b, Lats1, Pygo2, Hao2, Enpp4, Map3k13, Tubgcp5, Abtb3, Zfp455l1, Diaph3, Dcaf13, Snx16, Tmed1, Lrig2, Grk1, Dohh, Cutc, Vgll4, Zfp142, Cad, Tmem14a,
Zkscan8, Fxr1, C1ql1, Smpd1, C10h1orf35, Fam227b, Ddah2, Ankrd17, Ppp1r21, Erf, Zfp277, Saa4, Pbxip1, Gpr137b, Lrrtm2, Prr12, 9030612E09Rikl, Smox, Tor2a, Slc2a8, Ptprd, Nipa2, Dpf1, Catsperz, Ubxn11,
Pkig, Ago1, Rbms3, Thrb, Fam163a, C19h16orf95, Clic3, Rprd1b, Zbtb25, Tbccd1, Spon1, Nutf2, Rgs3, Blmh, Dock1, Tmed7, Tasor, Parp1, Tmed3, Nono, Dcun1d4, Rabgap1, Cep85l, Chmp5, Mkrn2,
Rbm46, Wdr75, Ubl5, Tbc1d8b, Mrps18c, Anp32e, Plekhg2, Slc25a46, Cyp2u1, Fam20c, Pgk1, Gfm1, Rce1, Or1x2d, Wnt6, Mmp17, Zfp397, Glg1, Plrg1, Cnot6l, Apex1, Snx5, Otud3, Nolc1, Mb21d2,
Impact, Smim29, Spsb3, Slc29a3, E2f4, Exoc5, Clic4, H2az2, Osbpl5, Nsfl1c, Lrpprc, Ephb6, Cradd, Bbs4, Tspan9, Zbtb16, Polr2k, Irf9, Hapln3, Or10ak11, Uhmk1, Aldh3a1, Dstyk, Rab5c, Ssc5d,
Azin2, Frmd4b, Plk4, Bet1l, Nr4a2, Ap2s1, Qser1, Vps72, Zfyve27, Ascl1, Slc66a1, Atl1, Hnrnph1, Zfp458, LOC102555635, Kif26a, Slc38a6, Atp9b, Thbs3, Lzic, Pan3, Pmpca, Zc3hc1, Angel1, Notch2,
Aplf, Fbxo21, P4hb, Cnga3, Brf1, G6pd, E2f3, Mfge8, Cd9, Tmem229b, Fkbp1a, Suox, Six4, Otulin, Tjp2, Neb, Man1b1, Slc25a28, Prkci, Sumf2, Rexo4, Oxct1, Ppig, Mcm3, Msh2,
Skil, Rmc1, Usp46, Cfap53, Slc39a1, Cxxc5, Bcdin3d, Ttf1, Tmem222, Ddx59, Adcy6, Eif2ak3, Dnlz, Prorsd1, Cox18, Fiz1, Nat8l, Irx5, Ddx5, Als2, Zfp384, Kbtbd6, Pten, Gdi1, Sema3c,
Map3k10, Cdk14, Coq5, Tssc4, Zfyve21, Nol11, Hat1, Dcaf12, Lactb, Bend5, Tchp, Spg7, Rfx3, Klhdc2, Slc33a1, Pomt2, Psen2, Zcchc7, Srsf4, Orai1, Nrbp2, Fzd9, Tmsb10, Psmb5, Acox3,
Vom2r68, Sp9, St3gal4, Swi5, Or5b124, Erg28, Pnpo, Ssh1, Fam78a, Or4k48, Iscu, Fam181b, Hectd2, Cox6c, Neurl4, Hcfc2, Cdc14a, Neto1, Rnf31, Crebrf, Tysnd1, Haus8, Commd9, Ncoa4, Ptrh2,
Vrk1, Pnrc1, Ddx21, Smyd5, Map2k6, Snrpb, Timm9, Dlg1, Map6, Brd4, Rhobtb1, Sec16a, Rrm2b, Peli2, Kcns2, Tcf3, Alyref, Msh5, Plpp5, Polr3b, Idua, Kif1c, Lonp2, Aldh2, Gab1,
Azin1, Plk1, Gale, Ago2, Bzw2, Mettl9, Ctbp1, Mrps10, Fam117b, LOC100910554, Pcbp3, Emg1, Mib2, Stoml2, Tsr1, Thap11, Pnrc2, Atp13a4, Tyk2, Kctd5, Ppm1g, Nme1, Pcsk7, Noc3l, Ints3,
Rnf40, Cyren, Scrt1, Ogfod1, B2m, Cemip2, Kcnab2, Gpr62, Gmeb1, Pip4k2b, Rassf9, Cdkn2aip, Dync2i1, Lman1, Prdx2, Ciapin1, Nxpe3, Limk1, Zfhx2, Arih2, Or51ac3, Ap3d1, Uqcrfs1, Cic, Ppp2r1a,
Mycn, Eif3g, Clock, Txndc15, Pard6a, Ccndbp1, Yipf5, Cog4, Edc3, Desi2, Sigmar1, Tet3, Akirin1, Rbm28, Ube4b, Adam10, Fam199x, Ccdc167, Gpr180, Srsf9, Tbkbp1, Rnf103, Ogfod3, Cnbp, Thoc2,
Aasdhppt, Tes, Plxna1, Wdr37, Trim35, Zfp9, Nol10, Bloc1s2, Mettl3, Slc25a27, Ush1g, Mthfd2, Dhfr, Acat1, Psmd3, Letm1, Maneal, Ankrd44, Arc, Chd3, Slc52a2, Sergef, Slc39a3, Sh3gl2, Clptm1,
Pdpk1, Nup85, Lancl1, Slfn9, Rpl11, Atg16l1, Ccdc30, Smtnl2, Htt, Ncald, Kgd4, Pdcd2, Cep85, Zfp94, Lgals8, Tmem135, Snx15, Atad5, Dgka, LOC100365958, Vps33a, Hist1h2bq, Hspa14, Mdh2, Rbfa,
Zfand1, Cdca8, Eif2d, Trpt1, Nagpa, Rab11b, Ncapg, Tamalin, Mrpl43, Arf3, Agtrap, Fosb, Secisbp2, Cops3, Trim28, Pals1, Dmd, Macf1, Ccdc42, Mrpl1, Rida, Ralgapa2, Cdk5rap1, Lars2, Ugt8,
Pcdha8, Brd9, Shisa2, Rnf187, Ccdc14, Msi2, Edem1, Tnrc18, Myl12b, Prkab2, Retsat, Trim44, Adprh, Shroom4, Ptprr, Cdk17, Alkbh3, Fxn, Aldh9a1, Klhdc9, Ppp4r2, Tinf2, Tpd52l2, Irgq, Sord,
Ece1, Zscan29, G0s2, Rps11, Tlk2, Drc9, Neurl1, Cant1, Gng4, Aldoa, Grk4, Dll3, Arhgap31, Pdia3, Zdhhc17, Naif1, Fem1a, Opa3, Rpp30, Mob3c, Rfx7, Or8b57, Sympk, Tnpo2, Fcsk,
Chek1, Snx33, Selenos, Dynlrb1, Scamp4, Ttll5, Crocc, Trpc5, Phf8, Wars1, Slc16a14, Idh3g, Wscd1, Coq7, Hsf2bp, Snrnp70, Zfp324, Snapin, Suco, Got1, Clta, Nop10, Fgd6, Dhrs1, Vps16,
Madd, Fbxw7, Hax1, Dnah2, Nudt15, Phlpp1, Cldn11, Snd1, Neil1, Spink7, Mrpl52, Arhgap22, Xpo1, Dnajc24, Tnfrsf1a, Nfix, Stard6, Gtf2f1, Trappc3, Atp6v1c2, Sptlc1, Zfp692, Mcm6, Palm, Zcchc9,
Rnaseh1, Ythdf1, Tbl2, Afg2b, Msmo1, Bckdha, Moap1, Mlf2, Megf11, Eloa, Nagk, Bcar1, Naa40, Arid4a, Srp19, Ptms, Ippk, Snap47, Sft2d1, Ndrg2, Mtco2, Slc49a3, Celf3, Ercc6, Olig3,
C9h2orf72, Fdx2, Arhgdib, Mapt, Foxa3, Trak2, Pi4k2a, Strn, Slirp, Ccnjl, Sh2d4b, Tmem245, Rnps1, Rnf141, Gpd2, Fgb, Tm4sf5, Ranbp1, Slc20a2, Rps25, Xrn2, Calm3, Rps6ka1, Acads, Tsnax,
Jarid2, Nat1, Pfdn6, Rab7a, Zdhhc12, Dnph1, Pip4p1, Pla2g6, Med7, Zfp180, Specc1l, Ddc, Bzw1, Rbm15b, Pou2af3, Ebf3, Utp11, Ak9, Arhgef40, Nopchap1, Cfap69, Wnk3, Alg12, Luzp2, Ubc,
Mrc2, Sirt5, Bola2, Unkl, Palb2, Dnaja3, Snrnp40, Med15, Sh3bp5, Cers5, Kctd3, Orai3, Hirip3, Mettl6, Abhd12, Rhoc, Eif2b3, Pou2af2, Or5af1b, Ncaph, Tia1, Sh3rf1, Tcta, Irak3, Adad1,
Mkrn1, Wtap, Chct1, Rnf183, Zmiz1, Bak1, Ano8, P3h2, Nnt, Inka1, Mettl18, Tbc1d5, Xpo6, Ptrhd1, Cenpu, Airim, Polr2c, Bub1b, Rnf25, Prr13, Thsd7a, Exosc7, Celsr3, Wrn, Osbpl2,
Glyr1, Pabir1, Rgs12, Ddx46, Gmppb, Serf1, Nap1l4, Cldn22, Ndor1, Mzf1, Dcph1, Eeig1, Dtd1, Strada, Tmem218, Bacc1, Zdhhc11, Zfp668, Kat14, Lsm3, Trex1, Pias4, Elp6, Bckdk, Mydgf,
Bop1, Zdhhc13, Hint2, Nav2, Zfp414, Stub1, Styx, Ets2, Relt, Mapk8, Sox5, Glt8d1, Zw10, Eif4e, Harbi1, Cep43, Srrm3, Or6b2b, Foxi3, Copg1, Purb, Eif3c, Fhod1, E2f6, Cebpb,
Marchf3, Cmtr2, Hmmr, Nek4, Tmem53, Jun, Ptprt, Osr2, Noa1, Rnf10, Hunk, Timm10, Rps8, Rab23, Emc6, Pdxdc1, Tafazzin, Pld1, Tcaf1, Dok3, Zfp800, Rrs1, Mapkbp1, Pex2, Rad1,
Arhgap24, Dnm1, Prdx5, P3h1, Gnptab, Dph5, Cacnb2, Terf2ip, Nabp2, Golm2, Brpf1, Xkr6, Cyb5r4, Bcr, Akr1a1, Gnl1, Tpm3, Heatr5b, Hs6st1, Pogz, Spa17, Fancf, Tmed9, Mrps16, Rnf215,
Urb1, Eif5, Gtf2h1, Dux4, Arhgap19, Anapc4, Agpat3, Dpysl4, Fam151b, Gtpbp8, Rassf5, Rbm3, Rwdd1, Cdc34, Hgs, Mrps7, Tex14, Bola1, Trip13, Ctdp1, Bsdc1, Srbd1, Prxl2b, Tmem183a, Wiz,
Mrpl54, Tomm5, Igfbp1, Vdac1, Fars2, Scamp2, Dcp1b, Pikfyve, Pola2, Ift38, Asrgl1, Fem1c, Golga4, Stpg2, Adat2, Armc1, Mrps30, Cep72, Dusp12, Pgap2, Zfp36, Scaf8, Rab1a, Smad4, Cdkn1a,
Tanc2, 2810025M15Rikl, Edf1, Ftsj1, Braf, Cacna2d1, Evi2a, Ncoa1, Togaram1, Mtdh, Insig1, Kcnn3, Tsn, Abca3, Ythdc1, Sema4b, Vash1, Klhl2, Apba3, Dpp9, Cpt2, Mad2l2, Dnai7, Tasp1, Psd3,
Ccdc157, Rpl9, Gpr4, Adamts5, Vps29, Gpatch2l, Slc31a1, Cxhxorf38, Myo18a, Map1lc3b, Hdhd5, Rpl35, Prps1l3, Ddit4, Tars1, Cenpw, Rbm27, Mterf3, Paxbp1, Ptges3l1, Spz1, Nfe2l1, Sphk2, Ndufb10, Srd5a1,
Cwc25, Snapc5, Agbl3, Nsd3, Sstr2, Siral2, Ankrd27, Hint1, Lmo4, Lyar, Pisd, Rbm48, Plppr1, Hmgn5, Atp1a4, Coa3, Ccdc59, Fbxw11, Phpt1, Dpy30, Rnd3, Zfp219, Nptx2, Mcm9, Pip5k1a,
Prpf39, Cep104, Per2, Phf7, Med19, Reln, Camlg, Ndufb5, Ppdpf, Ehd1, Lrch4, Cul9, Prdx3, Nt5c, Ube2g1, Slc37a4, Zfp653, Mrpl46, Aptx, Zfp207, Tomm40l, Rpl32, Mutyh, Ankrd10, Synj2,
Nsun7, Meis2, Asb7, Pdf, Mast1, Birc5, C7h8orf33, Rpp25, Tmub1, Dnaaf4, Arb2a, Ttc14, Cacna2d4, Rbm11, Igf2bp3, Carnmt1, Acvr2b, Lhx1, Kxd1, Tmem95, Slc17a6, Fkbpl, Ebag9, Cox15, Lmbr1l,
Uap1l1, Zfp394, Hnrnpd, Mki67, Ahsa1, Ankrd52, Cgrrf1, Rps8l1, Chm, Caskin2, Mgat1, Emc9, Rpa2, Pik3r1, Ipp, Ahsa2, Abca7, Sdhaf2, C1qtnf1, Lmx1a, Pygo1, Mrpl55, Pura, Parp3, Vps4b,
Gpatch2, Per3, Proser1, Gins1, Tmem242, Tfb1m, Scn3a, Uspl1, Kdm4b, Ldlr, Nsun2, Med29, Plaa, Cacng2, Bphl, Zbtb9, Arl1, Phkg2, Spry3, Gulp1, Rdm1, Map4k3, Arf5, Rbm5, Mbp,
Cxcr1, Tubb6, Rnf19b, Rnf19a, Stxbp3, Isl1, Myh9, Cbfa2t2, Irak1bp1, Mrps21, Dnajc2, Tsnaxip1, Pnpla4, Cyp2d5, Ly6g6d, Pde3b, Aunip, Mif4gd, Mrpl4, Cptp, Pdxk, Ubap2l, Apip, Pithd1, Zmym1,
Nudt18, Galnt9, Gtf2e1, Scamp5, Ttc16, Gcfc2, Pin4, Pes1, Scyl3, Borcs6, Zcchc3, Med23, Nrm, Npdc1, Disp2, Smarcal1, Glb1l, Fam120b, Arhgef7, Hapln1, Actr1a, Mgrn1, Crim1, Aga, Mrps18b,
Tfap4, Stx18, Rhot1, Gsx1, Svil, Ccdc163, Calu, Cnot1, Psma7, Snrnp25, Dhx34, Zfp503, Cdk5r1, Serinc1, Tmem179b, Kif1b, Fam89a, Dnajc13, Ubxn8, Serinc4, Cep78, Asph, Rpl19, Xab2, Sdhb,
Gemin8, Hrob, Fasn, Vps39, Arg1, Npm3, B4galt6, Gtf2e2, Clec2l, Kdm1b, Exosc3, Nae1, Trappc11, Tpst1, Dhx35, Grsf1, Abcb1b, Coq6, Adm, Ubap2, Lrrc47, Abca1, Zkscan3, Vrk2, Aup1,
Prkd3, Defb28, Znfx1, Tbp, Ms4a7, Stoml1, Alox12, Efna2, Zfpl, Grn, Cmas, Armc9, Nup88, Itga8, Dctn2, Mbd2, Enpp2, Eva1c, Mpdu1, Palm2akap2, Rab24, Cage1, Tmem121b, Otub2, Rps23,
Arglu1, Slc25a32, Prss37, Plekhh3, Sft2d3, Tmem191c, Tmem158, Fam120c, Lamtor4, Cyb5r2, Or5i1, Ctsf, Sema3e, Tbc1d2, Lypla2, Larp1, Zfand3, Ccar2, Rnf14, Thbs4, Rnf123, Clcn6, Slf1, Ezh2, LOC102550841,
Magoh, Uqcrq, Cenpa, Zfp213, Ankmy2, Psmb9, Pcmtd2, Mrpl50, Glo1, Sdhaf4, Sfswap, Zfp263, Sfxn5, Ndufs1, Tbc1d17, Rab39a, Slc48a1, Xbp1, Diablo, Tmem200b, Ube2k, Slc5a1, Calm1, Mfsd14a, Zhx3,
Mad1l1, Pop7, Tmem106c, Pcdhgb5, Zfyve28, Rnf167, Slc4a1ap, Mxd4, Abcb10, Ermard, Myl6, Megf10, Coxfa4, Vps18, Klf11, Cstf1, Chst8, Nans, Hnrnpm, Ppt2, Phkb, Hacd3, Tor3a, Fhdc1, Vcp,
Dffa, Agrn, Bbln, Syne3, Eif2b1, Sting1, Fadd, Mtg1, Dorip1, Mllt1, Mtmr2, Zdhhc3, Liat1, Coa4, Syn2, Ppp1r12b, Lrriq3, Me3, Micu2, Zswim5, Ankra2, Epas1, Fbxl6, Ipo13, Ptpdc1,
Lss, Tnpo3, Zfp771, Klhdc10, Pax6, Rangap1, Vps13c, Mal, Plgrkt, Ep300, Lrrc25, Mapkapk5, Eif1, Acadvl, Tor1aip2, Tnfaip1, Timm10b, Gsto1, Slc38a12, Pafah1b2, Gins4, Arpc1b, Ndufv1, Septin2, Ercc6l,
Recql, Pam16, Wdr38, Itgb1bp2, Rcn1, Jph2, Eif4a1, Polh, Ska2, Grb2, Cfap206, Ttll1, Nemp2, Manf, Arvcf, Tdp2, Pex11b, Hddc3, Commd7, Emilin1, Rap2b, Rpn1, Ccn2, Gmcl1, Tsen54,
Irf2bp1, Them7, Fgd3, Scamp1, Hexim1, Rab33a, Ro60, Tmeff2, H2bc12, Nap1l3, Adam9, Mid1ip1, Capza1, Cdk12, Mrm2, Zc3h13, Patl1, Adgrg2, Eef1akmt2, Taf4b, Hmbs, Pcf11, Hddc2, Drap1, Cltb,
Tmem39a, Oip5, Trip12, Sowahc, Il17rd, Ushbp1, Vps13a, Gabarapl1, Vps9d1, Wdr36, Thoc3, Pomt1, Mrrf, Gpr158, Bcap31, Fam110a, Gla, H1f10, Abitram, B4galt3, Ubp1, Zbtb1, Mapk1ip1l, Wdr12, Otud7b,
Slc7a5, Arhgap33, Spty2d1, G4, Nol9, Mtmr14, Agap2, Xpnpep1, Usb1, Nelfa, N4bp2l2, Cdc7, Spag9, Rrm1, Fam171a2, Slco2b1, Tmem208, Trmu, Nhlrc1, Map4k1, 2700097O09Rikl, Ccnt1, Nudt8, Med24, Fahd1,
Rbm41, Pms2, Sc5d, Cog6, Sec11c, S100b, Poli, Slc20a1, Rcor2, Cdc26, Tmem131l, Rnpc3, Tp63, Lix1l, Mn1, Gdf6, Igsf1, Dhrs7b, Pitpna, Odc1, Cited4, Mdh1b, Tmem126a, Trappc12, Dnm1l,
Rmi2, Hsph1, Ireb2, Derl2, Trim13, Snrpd3, Rad21, Spag7, Mcts1, Il17rb, Herc4, Adamtsl5, Morn2, Pak2, Aqp2, Edc4, Stimate, Mxra7, Tsr2, Sirt3, Agps, Syt17, Snx21, Zc3h15, Sars1,
Lenep, Ap4b1, Klhdc4, Rgs19, Foxred2, Qsox2, Cul5, Psmb2, Pcyt2, Fbxo22, Gimap5, Eml2, Abcb6, Zfp329, Gar1, Ypel2, Zdhhc23, Rrp9, Zbtb17, Itga7, Elovl7, Lto1, Cox8a, Prkar2b, Phf12,
Flcn, Ubash3b, Arhgef1, Metap2, Fcho2, Rab18, Arl14ep, Fam133b, Slc35d4, Mrps14, Paip2b, Trub1, Pih1d1, Borcs5, Zfp346, Emc10, Prelid3b, Rubcnl, E2f7, Sp2, Nnat, Agpat5, Fosl2, Hspbp1, Mat2b,
Snapc3, Cacna1a, Psmd4, Polrmt, Mettl23, Gys1, Zfp711, Gigyf1, Cr1l, Rtel1, Rbbp4, Ivns1abp, Hist1h2ac, Zbtb10, Klhl22, Dusp5, Rpl36a, Mettl5, H2bc14, Fbxo31, Soat1, Atg2a, Rpusd4, Frmd6, Iqgap2,
Tnik, Iars2, Cfap119, Rpl13a, Cnppd1, Fibp, Drg1, Btd, Pet100, Clhc1, Cirbp, Rapgef1, Psmc5, Stox1, Serbp1, Rpl12, Zfp133, Smim14, Mcmbp, Wee1, Znhit6, Sf1, Abca15, Cyp39a1, Zfp787,
Abat, Usf2, Shisa6, Pmm2, Rnmt, Rps28, Ccdc66, Wnt7a, Melk, Fgfrl1, Mrpl15, Rps2, Smg5, Pygb, Ammecr1, Mrpl19, Hyou1, Camk2n2, Zfp37, Gpnmb, Atm, Sod3, L3mbtl2, Prx, Apbb3,
Rps3a, Pbx2, Pex16, Ess2, Cfdp1, Pals2, Tars3, Tceal1, Tra2b, Cpsf1, Birc7, Lig4, Mcoln1, Zfp672, Zwint, Sf3a1, Asmtl, Alkbh5, Trnt1, Hist1h1c, Mios, Letmd1, Fkbp10, Lgi3, Slc35c1,
Pitpnb, Slc6a6, Gpsm1, Egln2, Srpk1, Ybey, Dus2, Gfpt1, D2hgdh, Ift54, Git1, Rnf168, Zbtb5, Mob1b, Zfand5, Igsf9b, Cabyr, Zscan21, Unc5b, Ncoa5, Fbxl15, Tomm6, Arid3b, Map2k5, Cdv3,
Tuba3a, Flii, Tmem250, Gbf1, Borcs8, Ikbip, Diaph1, Bbs9, Cldn1, Lsm8, Tspan13, Stag2, Gcsh, Atp5mk, Gid4, Tmem259, Gle1, Wdr83os, Disp1, Ecrg4, Pmel, Ahcy, Tom1l1, Zfp467, Thoc1,
Pdxp, Krtap10l2, Kif16b, Steap4, Prkar1a, Sec13, Ppp1r10, Vegfa, Dnaja1, Ltbp3, Phlpp2, Coq3, Ubxn1, Gstp1, Cdip1, Tdrkh, Bmal1, Slc43a2, Pcdhb8, Kcnb1, Spop, St3gal5, Tmed2, Sh3bgrl, Ropn1,
Ppa1, Dnaja2, Vsig10, Il10rb, Cks2, Hapln4, Scfd2, Itpa, Ssr4, Kctd14, Usp32, Med21, Psmd14, Leng8, Lrrc14, Tas1r2, Pdrg1, Sgsm3, Spata24, Zfp521, Aif1l, Gtf2h4, Arf1, Ddx49, Lyrm1,
Usp25, Trappc5, Dnal4, Hnrnpll, Otud5, Itfg1, Crhr2, Dcun1d5, Nbas, Tpra1, Rps6kc1, Exosc2, Colgalt1, Tmem67, Fbxo33, Tnfrsf11b, Ccnb1ip1, Orc5, Glud1, Gpkow, Lhcgr, Ccng1, Jak1, Zfp410, Rims2,
Acbd5, Kifc1, Hm13, Slc25a17, Hif1an, Rmdn3, Cops4, Osbpl11, Relb, Qki, Asb6, Pagr1, Eif4ebp1, Dagla, Grk3, Bbs2, Tmem128, Fzr1, Smim12, Cdh11, Tfe3, Cenpt, Map1a, Decr1, Tspyl2,
Ankrd37, Gdap2, Troap, Fam168b, Ptprj, Ciz1, Mia2, Tarbp2, Setmar, Aatf, Babam2, Mybl1, Anapc2, Aff1, Tent4a, Tmem41a, Arl5b, Klhl7, Gfus, Kntc1, Ppp1r12a, Pigh, Oxtr, Ociad2, Phc3,
Zfp292, Fignl1, Armc2, Ctu1, Eml3, Lgals3bp, Ctdnep1, Med16, Ssbp1, Amer1, Mettl16, Alg2, C2cd2l, Zbtb41, Tbc1d2b, Vps28, Trmt112, Gys2, Ddx52, Eola1, Ccnd3, Zfp830, Tomm70, Phyhipl, Prpf4b,
Dhx37, Ptdss2, Fam193b, Slc7a6os, Napepld, Kiaa0586, Smim8, Prcc, Cmpk2, Crip1, Meis1, Lsm7, Arv1, Fbxo28, Gstm2, Frs3, Bcat1, Urm1, Bcl9l, Med4, Mark3, Ttyh3, Zkscan2, Tmx3, Rab3c,
Ndel1, Exoc3, Med1, Wnt4, Ncan, Eri1, Mrpl42, G2e3, Lsm5, Tsg101, Snx1, Plcd4, Parp6, Heatr5a, Fance, Zdhhc9, Trpv4, Pigl, Pias2, Psmc3ip, Ccdc117, Tbl3, Irf3, Ap3m1, Coq8a,
Clns1a, Tp53rka, Cyp4f5, Abhd11, Zbtb26, Cenph, Sumf1, Kif24, Fam114a1, Rnf169, Pgrmc1, Yif1a, Zfpm1, Pip5k1c, Pprc1, Nadsyn1, Kidins220, Dut, Calca, Abl2, Ifna5, Plekho1, Helq, Parvg, Dkc1,
Tbc1d22al, Ero1b, Tbc1d12, Fancg, Gtpbp3, Tspan1, Ier5l, Timm50, Clasrp, Sh2b2, Fam78b, Homer3, Rnf8, Vrk3, Swap70, Fanci, Cln8, Sec22a, Helz, Zfp276, Slc25a3, Egr2, Dlat, Trappc6b, Slc25a36,
Fut9, Nosip, Hyi, Pde10a, Abi1, Acbd6, Usp22, Psma5, Sqle, Nop16, Ikbkb, Skp2, Elavl1, Zfp949, Lypla1, Higd1a, Abcd1, Luc7l2, Gstm4, Emc3, Tcea2, Mrpl3, Qprt, Ubn1, Galnt2,
Abhd16a, Eif1b, Ninj1, Maml1, Brd7, Prcp, Depdc5, Zfp709, R3hdm1, Scel, Tubb3, Kiaa0319l, Xpo5, Dapk2, Arfgap2, Nubpl, Ddhd2, Mrps25, Bard1, Timm8b, Atp6v1a, Daglb, Pou3f4, Incenp, Apom,
C19h19orf53, Eif4b, Whrn, Rtca, Il4r, Mrps15, Zc3h4, Zcchc8, Frg1, Spast, Qpctl, Gltp, Yipf6, Zfp148, Med28, Kcnk7, Mfhas1, Uxt, Plbd2, Adprm, Stn1, Tmem106a, Gnpda2, Magi2, Mast3,
Creld1, Hmgcs1, Atpaf2, Aimp2, Leo1, C5h1orf159, Dhodh, Sapcd2, Jmjd6, Asic2, Ccdc185, Ano10, Rgp1, Xpc, Rbbp9, Smg9, Casp2, Nhlrc3, Pcna, Fsbp, Slc25a33, Kptn, Paqr6, Smad9, Hes5,
Rragc, Rsf1, Ptgr3, Farsa, Timm22, Trmt10c, Oasl, C15h8orf58, Tmem196, Idh3b, Or10d5jl, Ift74, Mrps17, Mcm5, Zc3h11a, Metap1, Alg5, Pcbp2, Gfm2, Mrpl12, Flad1, Mxi1, Maml2, Tmem81, Riok2,
Hacd1, Cacng4, Gba1, Fth1, Tff3, Nup43, Akap11, Tex30, Smc6, Adh6a, Nup153, Mitf, Kics2, Vars1, Arcn1, Cyfip1, Psap, Rassf2, Tbk1, Malt1, Leng1, Smarca5, Tmem101, Kpna2, Dnajc19,
Rbbp7, Ap1s1, Btaf1, Srp9, Dnajc15, Idh1, Dhx40, Maip1, Lsamp, Arpc5l, Nr2c2, Zfyve19, Cfap221, Smim45, Ell, Stim1, Sacs, Engase, Osbp, Atp6v0a1, Brd8, Esf1, Cript, Blzf1, Oas2,
Olr387, Preb, Med27, Ncbp3, Znf768, Sall2, Cul2, Sdf2, Fam32a, Lrba, Rsad2, Top1mt, Cog3, Smurf1, Dcp1a, Tra2a, Pnn, Rfx2, Rptor, Arfgap3, Abcc8, Piga, Eef1akmt4, Ttc8, Msra

Transcription factor: Sox10 (SRY-box transcription factor 10)
